# negative regulation of neuron differentiation (GO:0045665)

Organism: Danio rerio
Source: FishEnrichr library GO Biological Process GeneRIF Predicted zscore
Set type: genes predicted for the term from their co-expression with genes already linked to it

Genes (65):
- sox5 (SRY-box transcription factor 5)
- pcdh18b (protocadherin 18b)
- fgfr2 (fibroblast growth factor receptor 2)
- cdon (cell adhesion associated, oncogene regulated)
- slc6a9 (solute carrier family 6 member 9)
- fgfr3 (fibroblast growth factor receptor 3)
- dlx5a (distal-less homeobox 5a)
- irx4a (iroquois homeobox 4a)
- isl1a (ISL LIM homeobox 1a)
- s1pr1 (sphingosine-1-phosphate receptor 1)
- flot2a (flotillin 2a)
- fgfrl1b (fibroblast growth factor receptor like 1b)
- ascl1a (achaete-scute family bHLH transcription factor 1a)
- sox4a (SRY-box transcription factor 4a)
- axin2 (axin 2 (conductin, axil))
- col4a6 (collagen, type IV, alpha 6)
- boc (BOC cell adhesion associated, oncogene regulated)
- isl2a (ISL LIM homeobox 2a)
- otpa (orthopedia homeobox a)
- six3b (SIX homeobox 3b)
- meis1b (Meis homeobox 1 b)
- nr2f1a (nuclear receptor subfamily 2, group F, member 1a)
- elavl4 (ELAV like RNA binding protein 4)
- ascl1b (achaete-scute family bHLH transcription factor 1b)
- fras1 (Fraser extracellular matrix complex subunit 1)
- shox2 (shox homeobox 2)
- ewsr1a (EWS RNA binding protein 1a)
- shox (shox homeobox)
- epha4a (eph receptor A4a)
- cdk5r1b (cyclin dependent kinase 5, regulatory subunit 1b (p35))
- dla (deltaA)
- cacna1aa (calcium voltage-gated channel subunit alpha1 Aa)
- evx2 (even-skipped homeobox 2)
- hoxb8a (homeobox B8a)
- col4a5 (collagen type IV alpha 5 chain)
- hes1 (hes family bHLH transcription factor 1)
- top2b (DNA topoisomerase II beta)
- vsx1 (visual system homeobox 1 homolog, chx10-like)
- crabp2a (cellular retinoic acid binding protein 2, a)
- glra1 (glycine receptor, alpha 1)
- arhgap1 (Rho GTPase activating protein 1)
- hoxb4a (homeobox B4a)
- slit3 (slit homolog 3 (Drosophila))
- mab21l1 (mab-21-like 1)
- dlx1a (distal-less homeobox 1a)
- cdh2 (cadherin 2, type 1, N-cadherin (neuronal))
- tbx2b (T-box transcription factor 2b)
- meis3 (myeloid ecotropic viral integration site 3)
- itga8 (integrin subunit alpha 8)
- hoxd4a (homeobox D4a)
- fezf2 (FEZ family zinc finger 2)
- en2a (engrailed homeobox 2a)
- nr2f2 (nuclear receptor subfamily 2, group F, member 2)
- col2a1b (collagen, type II, alpha 1b)
- dlx2a (distal-less homeobox 2a)
- tox (thymocyte selection-associated high mobility group box)
- maptb (microtubule-associated protein tau b)
- dcaf7 (ddb1 and cul4 associated factor 7)
- gsk3ba (glycogen synthase kinase 3 beta, genome duplicate a)
- ebf3a (EBF transcription factor 3a)
- mdka (midkine a)
- slc6a5 (solute carrier family 6 member 5)
- hapln1a (hyaluronan and proteoglycan link protein 1a)
- otpb (orthopedia homeobox b)
- tfap2a (transcription factor AP-2 alpha)
